# interleukin-22 binding

Organism: Sus scrofa
Source: Gene Ontology annotations
Aspect: molecular function
Evidence codes: IEA electronic annotation

Binding to interleukin-22.

Genes annotated directly (1):
- IL22RA2 (interleukin 22 receptor subunit alpha 2): enables, IEA

Identifier: GO:0042017
Synonyms: IL-22 binding
Parent terms: is a cytokine binding
